Organism: Homo sapiens
Source: miEAA, miRPathDB GO Molecular function mature

microRNAs (1):
- hsa-miR-195-5p

microRNA set: PTB domain binding
